# HP_MACULAR_HOLE

Organism: Homo sapiens
Source: MSigDB 2026.2.Hs, Human Phenotype Ontology

Macular hole. A macular hole is a full thickness gap in the macula, located in the center of the retina. [HPO_CONTRIBUTOR:DDD_ncarter]

Members (5):
- PRPH2 (peripherin 2)
- GUCY2D (guanylate cyclase 2D, retinal)
- HLA-A (major histocompatibility complex, class I, A)
- COL4A5 (collagen type IV alpha 5 chain)
- GUCA1A (guanylate cyclase activator 1A)

Exact source: HP:0011508
